GO term: 3-hydroxyisobutyrate dehydrogenase activity
Species: Rattus norvegicus
Database: Gene Ontology annotations
Description: Catalysis of the reaction: 3-hydroxy-2-methylpropanoate + NAD+ = 2-methyl-3-oxopropanoate + NADH + H+.
Identifier: GO:0008442
Parent terms: is a oxidoreductase activity, acting on the CH-OH group of donors, NAD or NADP as acceptor
Aspect: molecular function
Evidence codes: IBA biological aspect of ancestor; IEA electronic annotation; ISO sequence orthology; ISS sequence or structural similarity

Genes annotated directly (1):
- Hibadh (3-hydroxyisobutyrate dehydrogenase): enables, IEA; ISS; IBA; ISO
